Organism: Arabidopsis thaliana
Source: Gene Ontology annotations
Aspect: biological process
Evidence codes: IBA biological aspect of ancestor; IMP mutant phenotype; TAS traceable author statement

Genes annotated directly (3):
- CDKB2;1 (cyclin-dependent kinase B2;1): acts upstream of or within, TAS PMID:12857813 | involved in, IBA
- TSK (tetratricopeptide repeat (TPR)-containing protein): acts upstream of or within, IMP PMID:15746155
- AT2G31580 (tRNAHis guanylyltransferase): acts upstream of or within, IMP PMID:25951176

Genes annotated directly: involved in, IBA (4):
CDC2, CDKB1;1, CDKB1;2, CDKB2;2

GO term: G2/M transition of mitotic cell cycle
The mitotic cell cycle transition by which a cell in G2 commits to M phase. The process begins when the kinase activity of M cyclin/CDK complex reaches a threshold high enough for the cell cycle to proceed. This is accomplished by activating a positive feedback loop that results in the accumulation of unphosphorylated and active M cyclin/CDK complex.
Identifier: GO:0000086
Synonyms: mitotic G2/M transition
Parent terms: is a mitotic cell cycle phase transition; is a cell cycle G2/M phase transition
